microRNA set: PCDH7
Species: Homo sapiens
Database: miEAA, miRTarBase mature

microRNAs (20):
- hsa-miR-190a-3p
- hsa-miR-1-3p
- hsa-miR-1277-5p
- hsa-miR-362-3p
- hsa-miR-3688-3p
- hsa-miR-603
- hsa-miR-6512-3p
- hsa-miR-4261
- hsa-miR-25-3p
- hsa-miR-338-3p
- hsa-miR-8076
- hsa-miR-8485
- hsa-miR-329-3p
- hsa-miR-4530
- hsa-miR-4789-5p
- hsa-miR-192-5p
- hsa-miR-4789-3p
- hsa-miR-6720-5p
- hsa-miR-3941
- hsa-miR-5011-5p
